Organism: Candida albicans SC5314
Source: Gene Ontology annotations
Aspect: biological process
Evidence codes: IBA biological aspect of ancestor; IMP mutant phenotype; NAS non-traceable author statement

Genes annotated directly (10):
- MEA1 (Mea1p): involved in, IBA
- BUD31 (U2 snRNP complex subunit): acts upstream of or within, NAS PMID:14622594
- RSR1 (Ras family GTPase): acts upstream of or within, IMP PMID:9308185; IMP PMID:16002653
- BUD2 (Bud2p): acts upstream of or within, IMP PMID:16002653
- RAX2 (Rax2p): acts upstream of or within, IMP PMID:23608319 | involved in, IBA
- CHT3 (Cht3p): acts upstream of or within, IMP PMID:16214381
- SPA2 (Spa2p): acts upstream of or within, IMP PMID:12940995
- SEC15 (Rab GTPase-binding exocyst subunit): acts upstream of or within, IMP PMID:27225289
- BNI1 (formin): acts upstream of or within, IMP PMID:15914538; IMP PMID:16215178
- MSB2 (Msb2p): involved in, IBA

Further genes annotated to more specific terms (4):
BUD5, CRZ1, INT1, MYO5

GO term: cellular bud site selection
The specification of the site where a daughter cell will form, in organisms that reproduce by budding. An example of this process is found in Saccharomyces cerevisiae.
Identifier: GO:0000282
Parent terms: is a establishment of cell polarity; is a mitotic cell cycle process; part of mitotic cytokinesis
Child terms with annotated genes: axial cellular bud site selection (2); bipolar cellular bud site selection (4)
